Organism: Mus musculus
Source: miEAA, miRPathDB GO Biological process mature

microRNAs (4):
mmu-miR-5110 mmu-miR-5124a mmu-miR-540-5p mmu-miR-764-3p

microRNA set: spermidine acetylation
